GO term: negative regulation of pancreatic stellate cell proliferation
Species: Rattus norvegicus
Database: Gene Ontology annotations
Description: Any process that stops, prevents, or reduces the frequency, rate or extent of pancreatic stellate cell proliferation.
Identifier: GO:2000230
Parent terms: is a negative regulation of fibroblast proliferation; is a regulation of pancreatic stellate cell proliferation
Regulates: negatively regulates pancreatic stellate cell proliferation
Aspect: biological process
Evidence codes: IMP mutant phenotype

Genes annotated directly (1):
- Pparg (peroxisome proliferator-activated receptor gamma): involved in, IMP PMID:16202214
